# increased level of histone gene mRNA during mitotic S phase

Organism: Schizosaccharomyces pombe
Source: PomBase single-locus phenotype annotations

A cell phenotype observed in the vegetative growth phase of the life cycle in which the amount of one or more histone RNAs measured in a cell is higher than normal (i.e. lower than observed in wild-type cells) during S phase of the mitotic cell cycle. Histone RNAs are transcribed from genes encoding histones.

Genes whose perturbation gives this phenotype (1):
- ams2 (GATA-type transcription factor Ams2): ams2-MZF (amino_acid_mutation, Not assayed or wild type, transcript expression level) PMID:27901072

Identifier: FYPO:0006422
Synonyms: increased level of histone gene mRNA during S phase of mitotic cell cycle; increased level of histone gene RNA during mitotic S phase; increased level of histone gene transcripts during mitotic S phase
Parent terms: is a increased level of histone gene mRNA during vegetative growth
